Gene set: PMC6547541-13059 2019 1713 MOESM2 ESM.xlsx-Clo UP-Unnamed 17
Species: Homo sapiens
Database: Enrichr library Rummagene signatures
Study: PMC6547541
Set type: gene sets mined from supplementary tables of open-access papers
Resource: https://rummagene.com/

Labelled up (96):
- SV2A (synaptic vesicle glycoprotein 2A)
- HLA-DQB2 (major histocompatibility complex, class II, DQ beta 2)
- TTPA (alpha tocopherol transfer protein)
- FGD2 (FYVE, RhoGEF and PH domain containing 2)
- PSD (pleckstrin and Sec7 domain containing)
- LHFPL4 (LHFPL tetraspan subfamily member 4)
- MAP6 (microtubule associated protein 6)
- RASSF9 (Ras association domain family member 9)
- FRMD5 (FERM domain containing 5)
- MAGEL2 (MAGE family member L2)
- KCNN3 (potassium calcium-activated channel subfamily N member 3)
- PALB2 (partner and localizer of BRCA2)
- PPFIA3 (PPFI scaffold protein A3)
- IFI27L2 (interferon alpha inducible protein 27 like 2)
- MLXIPL (MLX interacting protein like)
- SOX4 (SRY-box transcription factor 4)
- PODXL2 (podocalyxin like 2)
- RIC3 (RIC3 acetylcholine receptor chaperone)
- FBLN7 (fibulin 7)
- LYG2 (lysozyme g2)
- GPR19 (G protein-coupled receptor 19)
- EEF1A2 (eukaryotic translation elongation factor 1 alpha 2)
- IFI27L1 (interferon alpha inducible protein 27 like 1)
- KIF1A (kinesin family member 1A)
- OSBPL1A (oxysterol binding protein like 1A)
- MEIS3P1 (Meis homeobox 3 pseudogene 1)
- PKD1 (polycystin 1, transient receptor potential channel interacting)
- LHFPL5 (LHFPL tetraspan subfamily member 5)
- RAB26 (RAB26, member RAS oncogene family)
- MEIS3P2 (Meis homeobox 3 pseudogene 2)
- SLC12A5 (solute carrier family 12 member 5)
- SOBP (sine oculis binding protein homolog)
- VEGFB (vascular endothelial growth factor B)
- PF4 (platelet factor 4)
- VTA1 (vesicle trafficking 1)
- ZKSCAN4 (zinc finger with KRAB and SCAN domains 4)
- NPAS3 (neuronal PAS domain protein 3)
- RAB38 (RAB38, member RAS oncogene family)
- SAA2 (serum amyloid A2)
- RUFY3 (RUN and FYVE domain containing 3)
- FBXO41 (F-box protein 41)
- XYLT2 (xylosyltransferase 2)
- SNCG (synuclein gamma)
- MAN1C1 (mannosidase alpha class 1C member 1)
- PNPLA7 (patatin like domain 7, lysophospholipase)
- CARMIL1 (capping protein regulator and myosin 1 linker 1)
- SLC25A5 (solute carrier family 25 member 5)
- MIS18A (MIS18 kinetochore protein A)
- KCNJ11 (potassium inwardly rectifying channel subfamily J member 11)
- TMEM175 (transmembrane protein 175)
- RAP1GAP2 (RAP1 GTPase activating protein 2)
- LARP1 (La ribonucleoprotein 1, translational regulator)
- NRG3 (neuregulin 3)
- KIF5A (kinesin family member 5A)
- TNK2 (tyrosine kinase non receptor 2)
- MAPK8IP2 (mitogen-activated protein kinase 8 interacting protein 2)
- TMEM63C (transmembrane protein 63C)
- USP2 (ubiquitin specific peptidase 2)
- TNF (tumor necrosis factor)
- ZKSCAN3 (zinc finger with KRAB and SCAN domains 3)
- SLC7A4 (solute carrier family 7 member 4)
- RGS9 (regulator of G protein signaling 9)
- UMPS (uridine monophosphate synthetase)
- TXK (TXK tyrosine kinase)
- SCHIP1 (schwannomin interacting protein 1)
- SGSM1 (small G protein signaling modulator 1)
- PDXK (pyridoxal kinase)
- RGS11 (regulator of G protein signaling 11)
- SDHB (succinate dehydrogenase complex iron sulfur subunit B)
- PHF1 (PHD finger protein 1)
- SLC8A2 (solute carrier family 8 member A2)
- PF4V1 (platelet factor 4 variant 1)
- EDN2 (endothelin 2)
- MEIS3 (Meis homeobox 3)
- DLG4 (discs large MAGUK scaffold protein 4)
- PRKD1 (protein kinase D1)
- TSPAN2 (tetraspanin 2)
- PDZRN3 (PDZ domain containing ring finger 3)
- TMOD1 (tropomodulin 1)
- CLIP3 (CAP-Gly domain containing linker protein 3)
- SH2D3C (SH2 domain containing 3C)
- NR6A1 (nuclear receptor subfamily 6 group A member 1)
- SAA1 (serum amyloid A1)
- STMN3 (stathmin 3)
- NOVA1 (NOVA alternative splicing regulator 1)
- EPOR (erythropoietin receptor)
- CARMIL2 (capping protein regulator and myosin 1 linker 2)
- HIVEP3 (HIVEP zinc finger 3)
- RHBDL2 (rhomboid like 2)
- HLA-DQB1 (major histocompatibility complex, class II, DQ beta 1)
- DLL4 (delta like canonical Notch ligand 4)
- IFI27 (interferon alpha inducible protein 27)
- MCM5 (minichromosome maintenance complex component 5)
- ZNF394 (zinc finger protein 394)
- HSF4 (heat shock transcription factor 4)
- GRM4 (glutamate metabotropic receptor 4)
